Guide to Pharmacology Chemical Ligands of Receptors
Organism: Homo sapiens
Source: Harmonizome
Chemical ligand-receptor interactions curated by experts

## 1-[4-(3-piperidin-1-ylpropoxy)benzyl]piperidine
Genes: HRH3

## d(CH2)5[D-Ile2 Ile4 Ala-NH2]AVP
Genes: AVPR1A, AVPR1B, AVPR2

## (±)-trans-H2-PAT
Genes: HRH1

## (4R)-6-{2-[4-(4-fluorophenyl)-6-phenyl-2-(propan-2-yl)pyridin-3-yl]ethyl}-4-hydroxyoxan-2-one
Genes: HMGCR

## α-propyldopacetamide
Genes: TH, TPH1, TPH2

## 7α 27-dihydroxycholesterol
Genes: GPR183

## P'-geranyl 3 5 8-trihydroxy-3-methyloctanate 8-diphosphate
Genes: MVD

## CP 93129
Genes: HTR1A

## d(CH2)5[D-Ile2 Val4 Tyr-NH29]AVP
Genes: AVPR2

## 2 2-difluoromevalonate 5-diphosphate
Genes: MVD

## 2-furoyl-LIGRLO-amide
Genes: F2RL1

## 5-oxo-12-HETE
Genes: OXER1

## 4-oxo-nonenal
Genes: TRPA1

## [125I]d(CH2)5[D-Tyr(Et)2 Val4 Tyr-NH29]AVP
Genes: AVPR2

## (1S 2S 3S 4S)-3 4-bis[(2-methylpropyl)[(4-phenoxyphenyl)methyl]carbamoyl]cyclobutane-1 2-dicarboxylic acid
Genes: FDFT1

## d[D-Phe2]AVP
Genes: AVPR1A, AVPR1B, AVPR2

## β-FNA
A morphinane alkaloid that has formula C25H30N2O6. (Chemical Entities of Biological Interest Ontology, CHEBI_81527)
Genes: OPRD1, OPRK1, OPRM1

## 3-[(E)-2-(4-phenylphenyl)ethenyl]-1-azabicyclo[2.2.2]octane
Genes: FDFT1

## N-α-Ac-PYY-(22-36) (rat)
Genes: NPY2R

## [3H]PGF
Genes: PTGFR

## inositol 2 4 5-trisphosphate
Genes: ITPR1, ITPR2

## [[(3-methylpyridin-2-yl)amino]methyl]phosphonic acid
Genes: FDPS

## N-[(1R)-1-(N'-cyano-N N'-dimethylhydrazinecarbonyl)-2-(2-methylpropanesulfonyl)ethyl]benzamide
Genes: CTSS

## (S)-FTY720-phosphate
Genes: S1PR3

## 3-benzyl-4-(cyclopropyl-(4-(2 5-dichlorophenyl)thiazol-2-yl)amino)-4-oxobutanoic acid
Genes: FFAR2

## [3H]estradiol-17β-glucuronide
Genes: SLCO1B1, SLCO1B3

## 7α 25-dihydroxycholesterol
A 25-hydroxy steroid that has formula C27H46O3. (Chemical Entities of Biological Interest Ontology, CHEBI_37623)
Genes: GPR183

## (3R)-7-[(1S 2S 6R 8S 8aR)-2 6-dimethyl-8-{[(2S)-2-methylbutanoyl]oxy}-1 2 6 7 8 8a-hexahydronaphthalen-1-yl]-3 5-dihydroxyheptanoate
Genes: HMGCR

## methionine benzimidazole 6
Genes: FPR1

## [3H]Tyr14-N/OFQ
Genes: OPRL1

